SMYD3 (SET and MYND domain containing 3)
Homo sapiens, ChEA3 tissue library, all tissues

Content: genes co-expressed with the factor in samples of this tissue

Co-expressed genes (300):
DSCR8, PRAME, RHAG, NMU, GAGE1, GTSF1, YIF1B, DSCR4, SSX1, CTCFL, RHOXF2, VWDE, UROD, CT55, MRPL40, UBE2L3, DNAJC9, UFD1, XKR3, ACSM3, ABCB10P4, SPATC1L, SAGE1, UQCRH, GAGE12F,
GAGE12G, SSX2, SSX2B, CPED1, OR51B4, AMHR2, SMPD4P1, ITGB3BP, CT45A10, VENTXP3, ZNF595, OSTC, PDCD10, PSMB1, PARK7, COX6A1, HBQ1, MAGEB1, FAR2P4, GP6, ALDH1A2, PCMT1, TOMM6, MPP1, TOMM5,
CSNK2B, NDUFV2, SWI5, ZNF280A, RP11-397G17.1, BET1, SCGB1C2, SKP1, SLC25A24P2, TMEM14B, E2F6P4, RP11-536P16.5, NARF, STMP1, HBBP1, RP13-16H11.9, PSMA1, REXO2, GFI1B, RPL23AP7, CTD-2134P3.2, CDC45, PES1P1, UBBP4, TBPL1,
RP11-578F21.9, ADAMTS14, DNAAF2, FAM178B, AIG1, SCGB1C1, PPBPP2, NUTF2, GATA1, TMEM14C, SNRPC, MPIG6B, RP11-1180F24.1, GSTA6P, VDAC3, DDX11L9, PSMA6P2, STON2, SSBP1, MEIOB, MRPL21, FADS1, DDX11L2, CSAG1, SNRPG,
ATP5PO, SMIM30, BRK1, SLC25A24P1, HMGB3P32, OR51B5, COL6A5, ATP6V1F, CMC1, CABP5, SNRPD2, PRDX6, NAT8B, OST4, VRK2, RHOXF2B, DAD1, SCFD2, SOD1P3, METTL5, ZCCHC17, COA1, NT5C3A, ARHGAP6, TPI1,
VPS25, SPDYC, PLA2G12A, TREML1, TPTEP1, EIF3I, PPIE, THOC2, AQP10, PCNP, RPF2, BEND2, ESRRB, MAD2L1BP, THYN1, CCT8, DYNLL1, ATP5IF1, OR4G3P, PLAAT1, HIGD1A, SSB, TP53TG3D, CHMP1B2P, RPL23AP21,
SLA2, RP11-544M22.13, NDUFC1, MAGEC2, RP11-747H12.5, MRPL42, USP39, APIP, POLR2G, FBXL13, ATP5PF, PPBP, PSMB5, ATP6V1G1, LIMS1, PSMD5, HDDC2, AC069063.2, RFESD, CHCHD5, MTCH2, CFAP161, MRPL55, NUP214, RBX1,
MLH3, PSMB6, FRG1GP, VRK1, MRPS24, LSM12, VDAC2, LY6G6F, CDC123, ACRBP, EIF2B3, EMC3, CIAO2A, ARMCX6, CLEC1B, RP4-614C10.3, RSU1, MT-CO2, CAVIN2, RP11-122L4.2, SMIM7, LYPLAL1, CR1L, WRN, SPX,
UBL4A, COA3, NOP16, SRP9, ANKRD10, GS1-21A4.2, NAA11, ARV1, ASNSP1, GTF3C6, LSM1, MAP3K7CL, CETP, KIF2C, PPP2R5C, GYPE, CHURC1-FNTB, ABO, TMEM258, TSPAN2, STEEP1, PTP4A2P2, ETFRF1, MTHFD2L, MRPL1,
IFT25, PF4V1, CTD-2311M21.2, AC093616.4, MRPS15, TBC1D23, CISD1, PPIG, LSM7, NDUFA1, CASP6, PYROXD1, SERF2, DDX11L1, KCNH2, SNU13, SOD1, CEP57L1, SNRNP40, MRPS10, NCBP2L, UBE2T, PRKAR2B, MYCBP, UFSP2,
TIMM23, KEL, KIF28P, CEP162, COPS4, PSMA6, NME1, MEA1, PSMG3, CYP2F2P, BRIX1, NUP107, MICOS13, NDUFS5, TMX1, PRDX4, PCCB, CWC27, GAGE2A, NUDT6, FO538757.2, RPL23AP82, BCCIP, SRP14, METTL13,
GGPS1, TMEM242, SDHAF3, PTCRA, PSMB7, ZCCHC4, TMEM40, GNG11, AC078899.3, EAPP, GTF2A2, CHD1L, THUMPD1, RPL15, DGUOK, CUTA, IGHVII-44-2, SUMO1, YRDC, LYRM7, MYL12BP3, PRPF40A, AUNIP, PPIH, GAGE12J
